# ACSM2B

Organism: Homo sapiens
Source: Harmonizome dataset Pathway Commons Protein-Protein Interactions
Set type: interacting protein
Association: protein-protein associations from low-throughput or high-throughput protein-protein interaction data
Measurement: association by data aggregation

acyl-CoA synthetase medium-chain family member 2B.  (NCBI Entrez Gene Database, 348158)

Genes (137):
RPL23, PSMD12, PURB, ZSWIM9, CPT1A, ZC3H18, CSE1L, NOP56, PIP, STAU1, SPTBN2, ZFP91, HSPA8, RFC1, UBR3, RBM28, SPOUT1, MYH7B, MYH7, NCOA3, LAMB1, WNK4, FTSJ3, UBA52, RRP12,
RPLP0, RPS13, PTCD3, MRPS15, MYO1C, DDX50, ZFR, BCLAF1, RPS25, BAIAP2L1, EIF2A, ACTB, WDR18, RFC2, HNRNPH2, SRRM2, SMARCA5, EPS15L1, MRPS22, NRIP1, RPL7, RPS3, EFTUD2, CNTRL, MYH14,
ZNF512B, DOK6, FXR2, PURA, H4C6, RPS11, CWC15, RPS16, H2BC12L, POLR1E, MYLK2, PWP1, PELP1, RPS18, MKI67, LAS1L, UBN1, MED1, RPS4X, MED4, SEMG2, SENP3, RPL7A, RPS17, EXOSC4,
KANK2, HNRNPCL1, ESR2, RRP1, EXOSC10, POM121, GTF3C3, MIDEAS, RBM10, VPS41, MYBBP1A, SHROOM3, RRP1B, RFC4, ESR1, COIL, MYH13, TTC21B, RPL18A, RPL10A, MED17, SURF6, MYH4, GTF3C5, DBN1,
PTPN23, NOLC1, GCC2, GNL3, RPS9, PKP3, GSN, MYL6, NEBL, RPL17, NKRF, PPRC1, RPS27L, ZNF638, HSPA1B, LRRC59, LACTB, RPS26, RIMS2, SMN2, VMAC, RPL29, RBM14, NAT10, FMR1,
GTF3C4, AKAP8, BAZ1A, LIMA1, CGN, RPL36AL, NEFH, STK31, MLLT1, GTF3C2, ZC3HAV1, MYO1D

Link: http://www.ncbi.nlm.nih.gov/gene/348158
